hypomyelinating leukodystrophy 10
Mus musculus, Alliance of Genome Resources disease annotations

A hypomyelinating leukodystrophy characterized by autosomal recessive inheritance of progressive postnatal microcephaly, severely delayed psychomotor development and hypomyelination that has material basis in homozygous mutation in the PYCR2 gene on chromosome 1q42.

Identifier: DOID:0060788
Synonyms: HLD10
Parent terms: is a autosomal recessive disease; is a hypomyelinating leukodystrophy
Evidence codes: IEA electronic annotation

Associated genes (1):
- Pycr2 (pyrroline-5-carboxylate reductase family, member 2): implicated via orthology, IEA based on PYCR2 (Hsa)
